Organism: Xenopus tropicalis
Source: Gene Ontology annotations
Aspect: cellular component
Evidence codes: IBA biological aspect of ancestor

Genes annotated directly (1):
- nedd4 (NEDD4 E3 ubiquitin protein ligase): part of, IBA

GO term: mitochondrial DNA-directed RNA polymerase complex
A DNA-directed RNA polymerase complex located in the mitochondrion. Mitochondrial RNA polymerase is composed of two subunits, a catalytic core, which resembles the enzymes from bacteriophage T7 and T3, and a specificity factor required for promoter recognition, which is similar to members of the eubacterial sigma factor family. In S. cerevisiae, these are encoded by the nuclear genes RPO41 and MTF1 and the specificity factor, required for promoter recognition and initiation, is not present in the elongating form.
Identifier: GO:0034245
Synonyms: mitochondrial RNA polymerase holoenzyme complex
Parent terms: is a DNA-directed RNA polymerase complex; is a mitochondrial protein-containing complex
